response to insulin
Bos taurus, Gene Ontology annotations

Any process that results in a change in state or activity of a cell or an organism (in terms of movement, secretion, enzyme production, gene expression, etc.) as a result of an insulin stimulus. Insulin is a polypeptide hormone produced by the islets of Langerhans of the pancreas in mammals, and by the homologous organs of other organisms.

Identifier: GO:0032868
Synonyms: response to insulin stimulus
Parent terms: is a response to peptide hormone
Child terms with annotated genes: cellular response to insulin stimulus (68)
Aspect: biological process
Evidence codes: IBA biological aspect of ancestor; IDA direct assay; IEA electronic annotation; ISS sequence or structural similarity

Genes annotated directly (9):
- RETN (resistin): involved in, IBA
- IGFBP2 (insulin like growth factor binding protein 2): involved in, IDA (happens during lactation) PMID:15129009; IDA (happens during lactation) PMID:9361208
- IGF1 (insulin like growth factor 1): involved in, IDA (happens during lactation) PMID:12018418; IDA PMID:9361208
- IGF2 (insulin like growth factor 2): involved in, IDA (happens during lactation) PMID:9361208
- EIF6 (eukaryotic translation initiation factor 6): involved in, ISS
- IGFBP3 (insulin like growth factor binding protein 3): involved in, IDA (happens during lactation) PMID:15129009
- LEP (leptin): involved in, IDA (happens during lactation) PMID:12881203; IBA
- SLC2A1 (solute carrier family 2 member 1): involved in, IBA
- CELA2 (chymotrypsin like elastase 2): involved in, ISS

Genes annotated directly: involved in, IEA (9):
- OGT (O-linked N-acetylglucosamine (GlcNAc) transferase)
- IRS1 (insulin receptor substrate 1)
- CRY1 (cryptochrome circadian regulator 1)
- CRY2 (cryptochrome circadian regulator 2)
- SIRT1 (sirtuin 1)
- KCNQ1 (potassium voltage-gated channel subfamily Q member 1)
- GHRHR (growth hormone releasing hormone receptor)
- INPP5K (inositol polyphosphate-5-phosphatase K)
- PCK1 (phosphoenolpyruvate carboxykinase 1)

Further genes annotated to more specific terms (64):
POU4F2, BGLAP, RB1, NDEL1, RAB31, PIK3CA, GOT1, CAV2, ZDHHC7, PRKCI, PDK2, MTOR, TRIB3, PPARG, CPEB2, SHC1, SOCS7, INSRR, RAF1, INSIG2, INHBB, MTCL2, GRB14, RPS6KB1, AKT1,
PIK3R2, HRAS, GPLD1, MAPKAP1, SLC39A14, PIK3R3, RAB8A, FOXO1, GSK3A, GSK3B, FOXC2, KAT2B, INSIG1, TBC1D4, OTOP1, EPRS1, PCK2, SLC2A4, IRS2, INS, RAB13, IGF1R, C2CD5, SYAP1, SLC27A1,
USF1, PIK3R1, SLC25A33, IRS4, PDPK1, AKT2, MAPK3, LPIN3, FER, INSR, GRB2, HDAC9, ADIPOQ, BCAR3
